# phosphocholine phosphatase activity

Organism: Sus scrofa
Source: Gene Ontology annotations
Aspect: molecular function
Evidence codes: IBA biological aspect of ancestor

Catalysis of the reaction: phosphocholine + H2O = choline + phosphate.

Genes annotated directly (2):
- LOC102158609 (phosphoethanolamine/phosphocholine phosphatase): enables, IBA
- PHOSPHO1 (phosphoethanolamine/phosphocholine phosphatase 1): enables, IBA

Identifier: GO:0052731
Parent terms: is a phosphatase activity
